Organism: Bos taurus
Source: Gene Ontology annotations
Aspect: molecular function
Evidence codes: IBA biological aspect of ancestor; IEA electronic annotation; ISS sequence or structural similarity

Genes annotated directly (2):
- WARS1 (tryptophanyl-tRNA synthetase 1): enables, IEA; ISS; IBA
- WARS2 (tryptophanyl tRNA synthetase 2, mitochondrial): enables, IEA; ISS; IBA

GO term: tryptophan-tRNA ligase activity
Catalysis of the reaction: ATP + L-tryptophan + tRNA(Trp) = AMP + diphosphate + L-tryptophanyl-tRNA(Trp).
Identifier: GO:0004830
Synonyms: tryptophanyl-tRNA synthetase activity
Parent terms: is a aminoacyl-tRNA ligase activity
